Organism: Homo sapiens
Source: Probes & Drugs

Targets (6):
- LOXL3 (lysyl oxidase like 3): cellular pActivity 4.87
- AOC3 (amine oxidase copper containing 3): cellular pActivity 4.32
- LOXL2 (lysyl oxidase like 2): inhibitor; covalent; biochemical pActivity 5.82; cellular pActivity 6.56
- LOX (lysyl oxidase): inhibitor; covalent; biochemical pActivity 6.05; cellular pActivity 5.6
- ALOX15 (arachidonate 15-lipoxygenase): biochemical pActivity 6.05
- KCNH2 (potassium voltage-gated channel subfamily H member 2): cellular pActivity 4.6

Compound: CCT365623
